mitotic spindle assembly
Drosophila melanogaster, Gene Ontology annotations

Mitotic bipolar spindle assembly begins with spindle microtubule nucleation from the separated spindle pole body, includes spindle elongation during prometaphase, and is complete when all kinetochores are stably attached the spindle, and the spindle assembly checkpoint is satisfied.

Identifier: GO:0090307
Synonyms: spindle assembly involved in mitosis
Parent terms: is a mitotic spindle organization; is a spindle assembly; part of mitotic sister chromatid segregation
Child terms with annotated genes: mitotic spindle midzone assembly (10)
Aspect: biological process
Evidence codes: IBA biological aspect of ancestor; IC inferred by curator; IDA direct assay; IEA electronic annotation; IGI genetic interaction; IMP mutant phenotype

Genes annotated directly (16):
- msd5 (mitotic spindle density 5): involved in, IC PMID:28351835
- mgr (merry-go-round): involved in, IMP PMID:22451918
- dgt5 (dim gamma-tubulin 5): involved in, IC PMID:28351835; IDA PMID:28351835
- msd1 (mitotic spindle density 1): involved in, IC PMID:28351835
- sau (sauron): involved in, IMP PMID:24786584
- Aladin (aladin): involved in, IMP PMID:26246606; IBA
- wac (wee Augmin): involved in, IC PMID:28351835
- ncd (non-claret disjunctional): involved in, IMP PMID:18957509; IEA
- Vhl (von Hippel-Lindau): involved in, IGI with mgr PMID:22451918
- dgt2 (dim gamma-tubulin 2): involved in, IC PMID:28351835
- dgt6 (dim gamma-tubulin 6): involved in, IC PMID:28351835; IDA PMID:28351835
- dgt4 (dim gamma-tubulin 4): involved in, IC PMID:28351835
- pont (pontin): involved in, IMP PMID:18463163
- chb (chromosome bows): involved in, IMP PMID:23727231; IBA
- dgt3 (dim gamma-tubulin 3): involved in, IC PMID:28351835; IDA PMID:28351835
- mst (misato): involved in, IMP PMID:21285248

Genes annotated directly: involved in, IBA (4):
CG13137, CG42399, Klp61F, Mzt1

Further genes annotated to more specific terms (10):
- RacGAP84C (Rac GTPase activating protein at 84C)
- Incenp (Inner centromere protein)
- borr (borealin-related)
- Det (Deterin)
- pav (pavarotti)
- feo (fascetto)
- DCTN1-p150 (Dynactin 1, p150 subunit)
- sofe (sister of feo)
- tum (tumbleweed)
- aurB (aurora B)
